Organism: Mus musculus
Source: Gene Ontology annotations
Aspect: molecular function
Evidence codes: IEA electronic annotation; IMP mutant phenotype; ISO sequence orthology

Genes annotated directly (2):
- Ank3 (ankyrin 3, epithelial): enables, IMP (has input Cngb1) PMID:19299621; ISO
- Sorl1 (sortilin-related receptor, LDLR class A repeats-containing): enables, IEA; ISO

Genes annotated directly: enables, ISO (10):
- Gga3 (golgi associated, gamma adaptin ear containing, ARF binding protein 3)
- Git1 (GIT ArfGAP 1)
- Grip1 (glutamate receptor interacting protein 1)
- Igf1r (insulin-like growth factor I receptor)
- Lrp2 (low density lipoprotein receptor-related protein 2)
- Pex1 (peroxisomal biogenesis factor 1)
- Pex6 (peroxisomal biogenesis factor 6)
- Pick1 (protein interacting with C kinase 1)
- Timm22 (translocase of inner mitochondrial membrane 22)
- Timm29 (translocase of inner mitochondrial membrane 29)

Further genes annotated to more specific terms (17):
- Pex13 (peroxisomal biogenesis factor 13)
- Tmed10 (transmembrane p24 trafficking protein 10)
- Tomm70a (translocase of outer mitochondrial membrane 70A)
- Sec62 (SEC62 homolog, preprotein translocation)
- Bloc1s3 (biogenesis of lysosomal organelles complex-1, subunit 3)
- Abca1 (ATP-binding cassette, sub-family A member 1)
- Sec61a1 (SEC61 translocon subunit alpha 1)
- Tomm22 (translocase of outer mitochondrial membrane 22)
- Sec61a2 (SEC61 translocon subunit alpha 2)
- Sec61g (SEC61 translocon subunit gamma)
- Tomm40l (translocase of outer mitochondrial membrane 40-like)
- Timm17a (translocase of inner mitochondrial membrane 17a)
- Tomm40 (translocase of outer mitochondrial membrane 40)
- Tomm20 (translocase of outer mitochondrial membrane 20)
- Timm17b (translocase of inner mitochondrial membrane 17b)
- Pex14 (peroxisomal biogenesis factor 14)
- Timm23 (translocase of inner mitochondrial membrane 23)

GO term: protein transporter activity
Directly binding to a specific protein and delivering it to a specific cellular location.
Identifier: GO:0140318
Parent terms: is a transporter activity
Child terms with annotated genes: transmembrane protein transporter activity (18)
